# g-protein coupled receptor signaling pathway

Organism: Homo sapiens
Source: Harmonizome dataset GO Biological Process Annotations
Set type: biological process
Association: gene-biological process associations from curated gene annotations
Measurement: association by literature curation

A series of molecular signals that proceeds with an activated receptor promoting the exchange of GDP for GTP on the alpha-subunit of an associated heterotrimeric G-protein complex. The GTP-bound activated alpha-G-protein then dissociates from the beta- and gamma-subunits to further transmit the signal within the cell. The pathway begins with receptor-ligand interaction, or for basal GPCR signaling the pathway begins with the receptor activating its G protein in the absence of an agonist, and ends with regulation of a downstream cellular process, e.g. transcription. (Gene Ontology, GO_0007186)

Genes (1082):
CXCL5, OR2M4, BDKRB1, AGRN, OR13J1, VIPR2, CRHR1, OR2M3, TACR2, OR4K2, RGS19, PIK3R6, NPFFR1, TRHR, OR2AK2, OR2AG2, GNA13, GLP1R, HPGD, OR4D2, OR2AP1, MC3R, PTPN6, CELSR2, HTR3A,
OR52I1, NLRP6, PRKCA, CACNB4, ADGRA2, OPN4, GPR75, OR2T35, POMC, ADGRE1, ADGRG4, GUCA1C, OR10X1, FZD10, OR52H1, OR10V1, OR3A1, GNA11, OR11A1, CALCRL, KLF16, GPR32, TAC1, OR10S1, PTGER2,
HTT, ADGRL4, VIPR1, CALCR, OR2V1, PPEF1, FFAR2, GPR157, OR51I1, OR9G1, HRH2, GPR3, OR7G1, GRM3, OR4D1, ADGRD1, OR1L4, OR10H3, OR2B2, OR11H6, GCG, OR2H1, OR9Q1, OXER1, OR1F1,
OR1E2, OR6S1, GPR180, SIGMAR1, ATF4, CCKBR, OR2T29, ZNF219, MS4A2, OR52N4, NPFF, ADGRE5, LRP1, GPR174, OR2M5, ADGRD2, PLCE1, RGS7BP, TAS2R41, OR13F1, OR2C3, GAL, GRK5, GABRA5, GUCA1B,
OR2L2, OR8J3, ADCY4, ADGRA1, ECEL1, GRM6, OR5B3, APLP1, CCL2, LHCGR, OR2B11, OR4S1, F2RL2, TENM1, OR5H1, TAS2R31, GPR18, OR51B6, CNR2, VN1R5, TAS2R60, OR1M1, GABRA1, OR52K2, OR2B6,
OR51I2, PDE4D, GABRE, BCAR1, GNAS, GABRA2, CXCR4, OR2T33, OR2D2, OR8H3, OR7A5, OR5T2, OR13H1, FCN1, RAC1, OR1J2, OR2G3, PTH2R, JAK2, TAS2R8, TAS2R43, IGF2R, OR1I1, PICK1, GALR3,
OR2T8, ADGRE3, CCR1, OR7A10, OR6C3, OR52E8, BHLHA15, GPR87, OR13G1, OR52E2, PREX2, OR10AG1, P2RY6, OR10G4, HCRTR1, GPR17, GCGR, CCL5, DGKK, OR5D13, F2RL1, ADRA1A, NMBR, GPR26, GPR158,
OR4A16, ADGRF2P, AGT, OR56B4, GPRC6A, OR6M1, OXGR1, PCP2, WASF2, MCHR2, OR1J1, ADGRA3, GPR139, HCAR1, INSL3, UTS2R, BDNF, NSG1, OR7A17, OR10A2, OR10A7, OR5T1, MRGPRD, TAS2R50, RXFP2,
CCK, GPR34, SMO, OR8I2, GAST, OR2A25, OR51A7, OR8D1, OR6A2, HTR4, GHSR, CARTPT, ADAM17, MC5R, DRD5, P2RY10, OR5D18, GLP2R, OR5K3, OR10J5, P2RY8, OR6B1, OR2AE1, OR52N5, GPR31,
GUCY2F, PARD3, TBXA2R, MC2R, OR13C9, NTSR2, OR5W2, NPSR1, CCL23, GUCY2D, LPAR5, OR4P4, CHRM4, GPR153, OR6X1, OR52E4, NSG2, OR5V1, GALR2, S1PR3, TAS2R46, ADGRG5, SAG, PIK3CB, HTR2B,
FZD4, OR4C12, TAS2R3, OR10G9, HTR3D, NMUR2, OR2A12, OR5T3, TAS1R1, OR2J2, CCRL2, GPRC5B, SCTR, HTR1A, IL2, TAAR6, SLC12A2, OR5K4, GPR132, LPAR4, GPR50, OR6K6, GRM4, OR5H2, CXCL6,
OR51Q1, MLNR, OR3A3, DGKA, OR56A4, ADGRB3, CHRM5, GNAQ, CCL17, OR8H2, OR6C68, OR52W1, TAS2R14, TAS1R3, ADCY6, RRH, GPR151, APLP2, TULP3, GALR1, OR7D4, ADGRG2, ADORA1, OR10K2, OR3A2,
OR52M1, GPR35, GRP, OR1K1, PTH2, PRKACB, OR2G2, DGKH, FNTA, PTHLH, GPR176, ADRB3, CNGB1, HTR1B, NPPA, SPNS3, RGS11, CISH, DGKB, OR1L8, GPR63, CACNA1D, CMKLR2, OR10H4, FSHB,
OR6V1, OR2T2, PPY, NPVF, GPR19, S1PR2, RGS13, OR2T34, TMEM145, GNAI2, GPR161, NPR1, CCKAR, OR10Z1, OR4F17, OR8A1, OR5B2, CXCR1, DRD1, CALCA, OR4N5, LGR6, OR52D1, OR9A2, OR8B2,
PRLHR, AGTR1, PROKR2, PIK3R5, EDN1, AGTRAP, TAAR5, S1PR4, OR2F1, OR52R1, TAAR9, OR4A5, METAP1, IQGAP2, PROK2, ADORA3, PLCL1, OR1S2, OR5K2, GIPC1, LGR5, CCL21, OR2L5, OR51B2, CXCL12,
OR52I2, PTGIR, GALP, UCN, UCN3, GPR82, AVPR1A, ARHGEF11, CXCL1, APOA1, NHERF1, OR4F5, OR2A5, SORCS2, PPBP, OR4F4, OGFR, OR4D6, CMKLR1, PDGFRB, OR2T1, FSHR, GNG10, NPR3, RXFP1,
SORCS1, OR11H12, CCR2, CERKL, OR5AC2, OR1E1, OR8D2, TAC3, SPNS2, OR52A5, GPR156, AGRP, OR4L1, OR5M10, QRFPR, ADCY9, GRPR, BRS3, OR2V2, OR6C70, OR56A1, OR5AS1, PTGER1, CXCL11, OR8S1,
APOC3, HTR5A, CDK5R1, CYSLTR2, OR13C4, TPRA1, GPRC5D, DGKQ, DGKE, OR6Q1, C3, SCG5, OR51F2, OR5L1, OR4D11, GPR88, OR10W1, VIP, HTR1E, RAC2, TAS2R39, PRKD3, C3AR1, RAMP3, OR6K3,
HTR3C, LANCL1, PTGER4, OR9G4, GPR119, SPHK1, NPB, HCAR3, GNAI3, OR6B2, OR14I1, TAAR1, OR4C13, PIK3CG, GPR21, TBL3, LTB4R, ADCYAP1, FZD2, TACR1, OR6K2, MRGPRX3, DAGLA, GPR55, PDE6G,
CAV1, OR4C3, GNG8, OR7G3, C5AR2, GP1BA, OPN5, ADRA2C, CCR7, OR51A2, CCR9, OR1Q1, OR6F1, RASD1, OR8U1, OR56A5, CXCL3, GNAL, OR2T4, EDNRA, OR4K13, FRS2, RGS7, GPBAR1, INSR,
OR2K2, OR9K2, OR5B12, OR52A1, OR8U3, OR2T6, GNAZ, TAS2R13, OR10J3, MRGPRF, OR2A14, OR7C1, KCNK2, GPR171, OR4X1, OR2M2, SORT1, OR11H1, ARRB2, MRGPRX1, OR5AR1, OR5H6, PDGFRL, ADCY5, GABRA6,
GLRB, FFAR1, TAAR8, ACKR2, VN1R1, OR10P1, ARHGEF12, OXTR, OR11L1, OR8B4, OR8U9, OR4C46, ENPP2, OR6N2, GABRG1, PLPP1, PROKR1, ADCY1, F2RL3, OR4D9, GNG4, OR6T1, PTGDR, VN1R4, OR5D14,
TAS2R4, NMU, OR2M7, OR13D1, NPFFR2, GPR4, GRK1, FFAR3, NMUR1, CERK, VAV1, SST, OR2AG1, P2RY13, OR14C36, OR10C1, RHO, FZD5, GPR146, OR52N1, CD3E, FPR1, AKR1C3, GPR179, ADGRG7,
GNG3, OR8D4, OR51V1, OR14J1, OR4D10, RXFP3, FZD7, GNAI1, OR8H1, TAS2R10, OR2AT4, OR5J2, OR4N2, GPR37L1, GABRR1, OR5D16, NMS, OR7D2, PLCB1, BAIAP3, RGS9, OR2H2, OR6C4, OR1G1, ADCY7,
GRK2, MC1R, OR10H2, ADCY2, OR2W5, ITPR3, PCSK1N, NTSR1, GABRR3, CCR3, P2RY1, GABRG3, GNA15, F2R, OR10H1, GNAT3, FZD9, SUCNR1, CACNA1A, OR10H5, OR1L6, S1PR1, ADCYAP1R1, RGS6, HRH1,
ADORA2A, OR2D3, ADRB1, GNGT1, GNG12, OR8G1, LPAR1, GPR150, CXCL13, OR8B12, ADRA1B, OR6C65, PLCL2, CXCR3, ACKR4, OR4K17, PLEK, CA2, DGKD, OR6Y1, RGS1, GPR141, OR8K5, OR9I1, OR2T12,
TAS2R19, MCHR1, OR2T5, AKAP12, RGS9BP, ADRB2, NPY1R, GABRA3, OR10G8, EREG, GPR160, TAS2R30, CX3CR1, OR11H4, ADGRB2, GNAO1, ADGRG6, OR5H14, OR13C2, HTR2C, ADGRF1, ADRA1D, MLN, GNG13, TAS2R38,
GPR84, CHRM3, DGKG, OR5P3, OR5H15, PDYN, OR10K1, FZD6, ADORA2B, RGR, OR7G2, PMCH, AGTR2, GNG5, ADGRF5, GPR68, OR1D5, HCAR2, DGKI, OR5F1, P2RY12, MTNR1A, HTR6, ADRA2B, OR52B6,
ADGRV1, FFAR4, GPR15, GNG2, LTB4R2, ADGRG1, OR5C1, ADGRL1, OR2Y1, AVPR2, GABRR2, SPNS1, GNG7, KISS1R, OR1D2, P2RY11, GPRC5C, HCRTR2, OR5B17, OPN3, TSHR, SSTR3, GNGT2, OR12D2, OR4D5,
GUCA1A, EDNRB, OR1J4, OR51B4, HOMER3, GPR162, TAS2R16, GLRA2, OR6C1, CXCL8, GABRA4, SSTR5, OR1L1, XPR1, GPR85, PYY, ADGRF3, OR4A47, GABRB2, GPR39, CORT, OR52B2, OR4M1, OR1L3, OPRD1,
APLNR, ADGRE2, GPR12, OR1A2, PDE6A, MC4R, FZD8, UCN2, OR4K15, OR5AU1, GABBR2, FPR2, OR4F15, CHRM1, VN1R2, HOMER2, APOE, SRC, OR5M3, GPR173, GNAT1, LPAR3, GPR65, OR6B3, PTAFR,
RXFP4, PF4, OR4F6, HTR7, MRGPRE, GHRH, NMB, OR51A4, GPR52, HOMER1, OR5B21, TAAR2, BDKRB2, GPR142, OR10T2, GPR149, PTGER3, FZD1, OR2J3, S1PR5, OR7E24, GNG11, NPY2R, CRHR2, OR10G3,
SSTR4, LPAR6, QRFP, OR5M1, LPAR2, AKR1C2, PRLH, NPY5R, OR5AN1, NPBWR1, SPHK2, OR13C8, GPRC5A, OR52J3, GRM7, RAPGEF4, OR13C3, ADRA2A, OR10A5, OR4K1, OPRM1, OR9Q2, GNA14, ACKR5, GABBR1,
OR56B1, RCVRN, OR4X2, OR52L1, CPE, INS, GPSM2, NPBWR2, ATRNL1, OR51G1, MRGPRG, ACKR3, CCR5, GPR25, NXPH3, GPR20, TAS2R9, DRD4, C5AR1, OR6C74, GPR22, FZD3, METAP2, OR9A4, PPARG,
OR1A1, PTH, P2RY14, CNGA1, TRPM1, GRM5, PTGDR2, OR2T10, HTR1F, DGKZ, OR2S2, OR4M2, GNB1, TACR3, OR56A3, OR4S2, OR2A4, OR4C15, ADGRL3, OR5A2, OR1S1, ENTPD2, PENK, OR6C76, OR51E1,
PAX8, OR2L8, ESR1, OR51T1, OR2B3, GPER1, GPR61, GPR62, OR10R2, OR4F21, GHRL, LGR4, OR6C75, TAPT1, OR4K5, ADCY8, GPR101, OR4C11, SORCS3, HTR3B, ENTPD1, OR51G2, GPR45, OR2T11, CASR,
FPR3, PDC, PNOC, P2RY4, CALY, OR51E2, OR2T3, NMT2, DRD2, OR52B4, PTGFR, OR4C6, ADM2, NPY, GRM1, CELSR3, GPR37, PLN, TSHB, GNB5, OR51B5, OR7C2, ADGRG3, GNB2, OR13C5,
OR11G2, OR2C1, GPR135, CCR10, DRD3, TAS1R2, MRGPRX4, TAS2R1, GRM8, OR1C1, OR10A6, OPRL1, CXCL10, OR2W1, OR10A4, GRM2, GNB3, OR11H2, CCR6, OR6N1, OPN1SW, CRCP, OR51M1, HRH3, GNB1L,
HTR3E, PF4V1, OR6C6, ACKR1, OR10Q1, ADGRL2, GPR183, HTR2A, CNR1, CYSLTR1, OR13A1, CXCR5, PREX1, OR8K3, OR8K1, MAS1, AGK, AZU1, NPW, CHRM2, CXCR6, AKT1, OR52N2, GLRA1, CXCL2,
OR6C2, OR8G5, OR2W3, GAP43, ADGRB1, RYR2, FLNA, OR5L2, CELSR1, OR4Q3, OR2F2, OR5AK2, OR5A1, OR10A3, RGS18, OR8B3, PDE6B, OR4B1, ABCA1, OR52K1, OR1N1, NPS, OR2Z1, OR10J1, OR12D3,
P2RY2, OR1B1, OR10G7, GPR143, OR10AD1, RAMP2, SLC24A1, OR4A15, GIPR, RIC8A, HTR1D, OR5M9, OR51D1, OR51L1, OR2T27, TAS2R20, PRKCQ, MRGPRX2, AVPR1B, GNA12, CCR8, GNAT2, GPR148, OPRK1, MAS1L,
XCR1, SSTR2, RAMP1, OR52E6, ADCY3, GPR78, SSTR1, GNRHR, DEFB1, TAS2R7, GHRHR, C5, NXPH2, OR5K1, OR5M11, OR4K14, CXCL9, TAS2R40, RAPGEF2, OR5AP2, GPR152, OR2L13, OR5M8, HCRT, OR1N2,
TM2D1, PTH1R, GPR6, NISCH, OR2G6, GPR27, OR14A16, TAC4, MTNR1B, CCL25, INPP5K, RAPGEFL1, OR51S1, OR4C16, OR2L3, OR5P2, NMT1, CXCR2, OR2A2, OR6P1, GRIK3, CCR4, GPR83, OR5I1, AREG,
TAS2R5, NXPH4, ADGRF4, OR8J1, GPR33, OR8B8, GABRG2

Link: http://amigo.geneontology.org/amigo/term/GO:0007186
